Gene set: fatty-acyl-CoA synthase activity
Species: Homo sapiens
Database: Harmonizome dataset GO Molecular Function Annotations 2023
Description: Catalysis of the reaction: acetyl-CoA + n malonyl-CoA + 2n NADH + 2n NADPH + 4n H+ = a long-chain acyl-CoA + n CoA + n CO2 + 2n NAD+ + 2n NADP+. (Gene Ontology, GO_0004321)
Link: http://amigo.geneontology.org/amigo/term/GO:0004321
Set type: molecular function
Association: gene-molecular function associations from curated gene annotations
Measurement: association by literature curation

Genes (7):
- ACSM1 (acyl-CoA synthetase medium chain family member 1)
- ACSM2A (acyl-CoA synthetase medium chain family member 2A)
- ACSM2B (acyl-CoA synthetase medium chain family member 2B)
- ACSM3 (acyl-CoA synthetase medium chain family member 3)
- ACSM4 (acyl-CoA synthetase medium chain family member 4)
- ACSM5 (acyl-CoA synthetase medium chain family member 5)
- ACSM6 (acyl-CoA synthetase medium chain family member 6)
